regulation of DNA recombination
Mus musculus, Gene Ontology annotations

Any process that modulates the frequency, rate or extent of DNA recombination, a DNA metabolic process in which a new genotype is formed by reassortment of genes resulting in gene combinations different from those that were present in the parents.

Identifier: GO:0000018
Parent terms: is a regulation of DNA metabolic process
Regulates: regulates DNA recombination
Child terms with annotated genes: regulation of mitotic recombination (6); regulation of reciprocal meiotic recombination (4); regulation of double-strand break repair via homologous recombination (87); regulation of isotype switching (41); negative regulation of DNA recombination (57); positive regulation of DNA recombination (83); regulation of DNA recombination at telomere (3)
Aspect: biological process
Evidence codes: IEA electronic annotation; ISS sequence or structural similarity

Genes annotated directly (2):
- Rtel1 (regulator of telomere elongation helicase 1): involved in, IEA
- Smarcad1 (SNF2 related chromatin remodeling ATPase with DExD box 1): involved in, IEA; ISS PMID:11031099

Further genes annotated to more specific terms (144):
- Helb (helicase (DNA) B)
- H2ax (H2A.X variant histone)
- Recql5 (RecQ protein-like 5)
- Supt6 (SPT6, histone chaperone and transcription elongation factor)
- C1qbp (complement component 1, q subcomponent binding protein)
- Msh3 (mutS homolog 3)
- Rad18 (RAD18 E3 ubiquitin protein ligase)
- Pias4 (protein inhibitor of activated STAT 4)
- Kdm1a (lysine (K)-specific demethylase 1A)
- Timeless (timeless circadian clock 1)
- Il27ra (interleukin 27 receptor, alpha)
- Rif1 (replication timing regulatory factor 1)
- Redic1 (regulator of DNA class I crossover intermediates 1)
- Lig3 (ligase III, DNA, ATP-dependent)
- Tgfb1 (transforming growth factor, beta 1)
- Crebbp (CREB binding protein)
- Parp3 (poly (ADP-ribose) polymerase family, member 3)
- Rad51ap1 (RAD51 associated protein 1)
- Trrap (transformation/transcription domain-associated protein)
- Mrgbp (MRG/MORF4L binding protein)
- Wrap53 (WD repeat containing, antisense to Trp53)
- H1f4 (H1.4 linker histone, cluster member)
- Skp2 (S-phase kinase-associated protein 2)
- Was (Wiskott-Aldrich syndrome)
- Nsd2 (nuclear receptor binding SET domain protein 2)
- Rad50 (RAD50 double strand break repair protein)
- Kmt5b (lysine methyltransferase 5B)
- Ing3 (inhibitor of growth family, member 3)
- Vps72 (vacuolar protein sorting 72)
- Ruvbl2 (RuvB-like AAA ATPase 2)
- Shld3 (shieldin complex subunit 3)
- Shld1 (shieldin complex subunit 1)
- Actr2 (actin related protein 2)
- Sirt6 (sirtuin 6)
- Mrnip (MRN complex interacting protein)
- Epc1 (enhancer of polycomb homolog 1)
- Ppp4r2 (protein phosphatase 4, regulatory subunit 2)
- Fbh1 (F-box DNA helicase 1)
- Pms2 (PMS1 homolog2, mismatch repair system component)
- Smchd1 (SMC hinge domain containing 1)
- Parpbp (PARP1 binding protein)
- Msh2 (mutS homolog 2)
- Cd40 (CD40 antigen)
- Terf2ip (telomeric repeat binding factor 2, interacting protein)
- H1f6 (H1.6 linker histone, cluster member)
- Ooep (oocyte expressed protein)
- Il4 (interleukin 4)
- Gfi1 (growth factor independent 1 transcription repressor)
- Tbx21 (T-box 21)
- Wdr48 (WD repeat domain 48)
- Rad51 (RAD51 recombinase)
- Meaf6 (MYST/Esa1-associated factor 6)
- Exosc6 (exosome component 6)
- Firrm (FIGNL1 interacting regulator of recombination and mitosis)
- Aplf (aprataxin and PNKP like factor)
- Tex15 (testis expressed gene 15 meiosis and synapsis associated)
- Atad5 (ATPase family, AAA domain containing 5)
- Prdm9 (PR domain containing 9)
- Ppp4c (protein phosphatase 4, catalytic subunit)
- Arid2 (AT-rich interaction domain 2)
- Polq (polymerase (DNA directed), theta)
- Abl1 (Abl proto-oncogene 1, non-receptor tyrosine kinase)
- H1f5 (H1.5 linker histone, cluster member)
- Yeats4 (YEATS domain containing 4)
- Zscan4c (zinc finger and SCAN domain containing 4C)
- Clcf1 (cardiotrophin-like cytokine factor 1)
- Msh6 (mutS homolog 6)
- Ndfip1 (Nedd4 family interacting protein 1)
- Peli1 (pellino 1)
- Helq (helicase, POLQ-like)
- Kmt5a (lysine methyltransferase 5A)
- Mlh1 (mutL homolog 1)
- Ubqln4 (ubiquilin 4)
- Pagr1a (PAXIP1 associated glutamate rich protein 1A)
- Mad2l2 (MAD2 mitotic arrest deficient-like 2)
- Spidr (scaffolding protein involved in DNA repair)
- Actl6a (actin-like 6A)
- Hdgfl2 (HDGF like 2)
- Rpa2 (replication protein A2)
- Mdc1 (mediator of DNA damage checkpoint 1)
- Morf4l1 (mortality factor 4 like 1)
- Shld2 (shieldin complex subunit 2)
- Cd28 (CD28 antigen)
- Uchl4 (ubiquitin carboxyl-terminal esterase L4)
- Tnfsf13 (tumor necrosis factor (ligand) superfamily, member 13)
- Fignl1 (fidgetin-like 1)
- Stat6 (signal transducer and activator of transcription 6)
- Trp53bp1 (transformation related protein 53 binding protein 1)
- H1f1 (H1.1 linker histone, cluster member)
- Bcl6 (B cell leukemia/lymphoma 6)
- Actb (actin, beta)
- Mir181b-2 (microRNA 181b-2)
- Plk1 (polo like kinase 1)
- Epc2 (enhancer of polycomb homolog 2)
- Kat5 (K(lysine) acetyltransferase 5)
- Csnk2a1 (casein kinase 2, alpha 1 polypeptide)
- Hmces (5-hydroxymethylcytosine (hmC) binding, ES cell specific)
- Dmap1 (DNA methyltransferase 1-associated protein 1)
- Fancb (Fanconi anemia, complementation group B)
- Radx (RPA1 related single stranded DNA binding protein, X-linked)
- Exosc3 (exosome component 3)
- Mir181b-1 (microRNA 181b-1)
- Ube2b (ubiquitin-conjugating enzyme E2B)
- Tfrc (transferrin receptor)
- Prmt1 (protein arginine N-methyltransferase 1)
- Pot1b (protection of telomeres 1B)
- Rnf8 (ring finger protein 8)
- Ep400 (E1A binding protein p400)
- Zfp365 (zinc finger protein 365)
- Morf4l2 (mortality factor 4 like 2)
- Khdc3 (KH domain containing 3, subcortical maternal complex member)
- Parp1 (poly (ADP-ribose) polymerase family, member 1)
- Mbtd1 (mbt domain containing 1)
- H1f10 (H1.10 linker histone)
- Blm (Bloom syndrome, RecQ like helicase)
- Fus (fused in sarcoma)
- Atm (ataxia telangiectasia mutated)
- Ifng (interferon gamma)
- Ankle1 (ankyrin repeat and LEM domain containing 1)
- Uchl3 (ubiquitin carboxyl-terminal esterase L3 (ubiquitin thiolesterase))
- Terf2 (telomeric repeat binding factor 2)
- Rnf126 (ring finger protein 126)
- Zcwpw1 (zinc finger, CW type with PWWP domain 1)
- Kmt5c (lysine methyltransferase 5C)
- Ptprc (protein tyrosine phosphatase receptor type C)
- H1f3 (H1.3 linker histone, cluster member)
- Il2 (interleukin 2)
- H1f2 (H1.2 linker histone, cluster member)
- Paxip1 (PAX interacting (with transcription-activation domain) protein 1)
- Senp3 (SUMO/sentrin specific peptidase 3)
- Cgas (cyclic GMP-AMP synthase)
- Setd2 (SET domain containing 2)
- Klhl15 (kelch-like 15)
- Ruvbl1 (RuvB-like AAA ATPase 1)
- Slc15a4 (solute carrier family 15, member 4)
- H1f0 (H1.0 linker histone)
- Brd8 (bromodomain containing 8)
- H1f8 (H1.8 linker histone)
- Chek1 (checkpoint kinase 1)
- Foxp3 (forkhead box P3)
- Ercc6 (excision repair cross-complementing rodent repair deficiency, complementation group 6)
- Usp51 (ubiquitin specific protease 51)
- H1f9 (H1.9 linker histone)
- Tnfsf4 (tumor necrosis factor (ligand) superfamily, member 4)
